Gene list: fusariosis
Species: Homo sapiens
Database: Harmonizome dataset DISEASES Text-mining Gene-Disease Association Evidence Scores
Description: An opportunistic mycosis that involves localized or hematogenously disseminated fungal infection by Fusarium solani or Fusarium oxysporum. Skin lesions are seen in neutropenic patients, and indolent cellulitis or soft-tissue necrosis occur in immunocompromised patients at the site of trauma. (Human Disease Ontology, DOID_0050289)
Set type: disease
Association: gene-disease associations from automated text-mining of biomedical literature
Measurement: association by text-mining

Genes (15):
- IFNG (interferon gamma)
- NANS (N-acetylneuraminate synthase)
- KLK11 (kallikrein related peptidase 11)
- EEF1A1P6 (eukaryotic translation elongation factor 1 alpha 1 pseudogene 6)
- PER2 (period circadian regulator 2)
- PER1 (period circadian regulator 1)
- EEF1A1 (eukaryotic translation elongation factor 1 alpha 1)
- HLA-DQB1 (major histocompatibility complex, class II, DQ beta 1)
- CD52 (CD52 molecule)
- HLA-C (major histocompatibility complex, class I, C)
- FLNC (filamin C)
- CABIN1 (calcineurin binding protein 1)
- STAT1 (signal transducer and activator of transcription 1)
- PPIG (peptidylprolyl isomerase G)
- CSF2 (colony stimulating factor 2)
